# neurodevelopmental disorder with hypotonia, impaired language, and dysmorphic features

Organism: Xenopus laevis
Source: Alliance of Genome Resources disease annotations
Evidence codes: IEA electronic annotation

An autosomal dominant intellectual developmental disorder characterized by global developmental delay, intellectual disability, severe speech impairment, hypotonia, distinctive craniofacial features, and variable multisystem involvement that has material basis in de novo heterozygous mutation in the CHAMP1 gene on chromosome 13q34.

Associated genes (1):
- champ1.S (chromosome alignment maintaining phosphoprotein 1 S homeolog): implicated via orthology, IEA based on CHAMP1 (Hsa)

Identifier: DOID:0070070
Synonyms: autosomal dominant intellectual developmental disorder 40; autosomal dominant mental retardation 40; autosomal dominant non-syndromic intellectual disability 40; CHAMP1 disorder; CHAMP1-related neurodevelopmental disorder; INTELLECTUAL DISABILITY, AUTOSOMAL DOMINANT 40
Parent terms: is a autosomal dominant intellectual developmental disorder
